RANBP9 (Homo sapiens): relations recorded in curated interaction databases

RANBP9 interacts with AAMP (BioGRID) [PMID 35833506]; ABCD1 (BioGRID) [PMID 35833506]; ABCD3 (BioGRID) [PMID 35833506]; ACIN1 (BioGRID) [PMID 35833506]; ADAMTS1 (BioGRID) [PMID 33961781]; ADAP1 (BioGRID) [PMID 18298663]; ADAP2 (BioGRID) [PMID 18298663]; ADD1 (BioGRID) [PMID 35833506]; ADD3 (BioGRID) [PMID 35833506]; AHSG (BioGRID) [PMID 35833506]; AIRE (BioGRID) [PMID 20085707]; ALDH9A1 (BioGRID) [PMID 34383978]; ALDOA (BioGRID) [PMID 34383978]; ALYREF (BioGRID) [PMID 34383978]; ANPEP (BioGRID) [PMID 35833506]; ANXA2 (BioGRID) [PMID 34383978]; ANXA3 (BioGRID) [PMID 35833506]; APC (IntAct/BioGRID) [PMID 20936779]; APOA1 (BioGRID) [PMID 35833506]; APOD (BioGRID) [PMID 34383978]; APP (IntAct/BioGRID) [PMID 19251705, 32814053]; AR (BioGRID/HPRD) [PMID 12361945, 16595702]; ARF4 (BioGRID) [PMID 34383978, 35833506]; ARG1 (BioGRID) [PMID 34383978]; ARHGAP24 (BioGRID) [PMID 36168627].
RANBP9 interacts with ARHGAP4 (BioGRID) [PMID 32203420]; ARMC8 (IntAct/BioGRID) [PMID 27173435, 29911972, 31285494, 33961781, 34383978, 34647674 and 2 more]; ARRB1 (IntAct/BioGRID) [PMID 17620599]; ASPH (BioGRID) [PMID 35833506]; ATAD3A (BioGRID) [PMID 35833506]; ATM (BioGRID) [PMID 26943034]; ATP5PO (BioGRID) [PMID 35833506]; AURKB (IntAct/BioGRID) [PMID 32707033]; AXIN1 (IntAct) [PMID 17510365]; AXL (BIND/BioGRID/HPRD) [PMID 12470648, 15964779]; BACE1 (BIND/BioGRID/HPRD) [PMID 15606899, 19251705]; BAP1 (BioGRID) [PMID 35446349]; BEND3 (BioGRID) [PMID 35833506]; BMP1 (IntAct/BioGRID) [PMID 28514442, 33961781]; BMS1 (BioGRID) [PMID 35833506]; BOP1 (BioGRID) [PMID 35833506]; BRCA1 (BioGRID) [PMID 22990118]; BRD1 (BioGRID) [PMID 31753913]; BRD4 (BioGRID) [PMID 35987950]; BRIX1 (BioGRID) [PMID 35833506]; BTG3 (IntAct) [PMID 35914814]; C9orf78 (BioGRID) [PMID 35241646]; CACNA1G (BioGRID) [PMID 18801335]; CALB1 (BioGRID/HPRD) [PMID 12684061]; CALM1 (BioGRID) [PMID 35833506].
RANBP9 interacts with CALM2 (BioGRID) [PMID 35833506]; CALM3 (BioGRID) [PMID 35833506]; CAPG (BioGRID) [PMID 35833506]; CAPRIN1 (BioGRID) [PMID 35833506]; CAT (BioGRID) [PMID 34383978]; CBFA2T3 (BioGRID) [PMID 33961781]; CBR1 (IntAct) [PMID 35914814]; CBR3 (IntAct) [PMID 35914814]; CBS (BioGRID) [PMID 17087506]; CCDC120 (BioGRID) [PMID 33961781]; CCDC137 (BioGRID) [PMID 35833506]; CCDC86 (BioGRID) [PMID 35833506]; CCND1 (BioGRID) [PMID 21516116]; CCPG1 (BIND) [PMID 15604093]; CD2BP2 (BioGRID) [PMID 35833506]; CD4 (BioGRID) [PMID 14722085]; CDC42 (IntAct) [PMID 21311754]; CDCA5 (BioGRID) [PMID 31010829]; CDK11B (BioGRID) [PMID 14511641]; CDKN2A (BioGRID) [PMID 35833506]; CEBPZ (BioGRID) [PMID 35833506]; CEP97 (BioGRID) [PMID 34383978, 35833506]; CFAP298 (IntAct) [PMID 35914814]; CHRDL2 (BioGRID) [PMID 33961781]; CHTOP (BioGRID) [PMID 35833506].
RANBP9 interacts with CKAP4 (BioGRID) [PMID 34383978, 35833506]; CLEC7A (BioGRID) [PMID 21988832]; CLIC1 (BioGRID) [PMID 35833506]; CLPX (BioGRID) [PMID 35833506]; COPS5 (BioGRID) [PMID 23926111]; COX4I1 (BioGRID) [PMID 35833506]; CRIPTO (BioGRID) [PMID 26186194, 33961781]; CST6 (BioGRID) [PMID 34383978]; CTBP1 (IntAct) [PMID 31041561]; CTNND1 (BioGRID) [PMID 34383978]; CTSG (BioGRID) [PMID 35833506]; CTSV (BioGRID) [PMID 35833506]; CUL3 (BioGRID) [PMID 35563538]; DBN1 (BioGRID) [PMID 35833506]; DCTN1 (BioGRID) [PMID 22939629]; DCTN2 (BioGRID) [PMID 22939629]; DDB1 (BioGRID) [PMID 22939629]; DDX1 (BioGRID) [PMID 22939629]; DDX18 (BioGRID) [PMID 35833506]; DDX27 (BioGRID) [PMID 35833506]; DDX4 (BioGRID/HPRD) [PMID 14648869, 27622290]; DDX5 (IntAct/BioGRID) [PMID 27173435, 34383978]; DDX50 (BioGRID) [PMID 33961781, 35833506]; DDX54 (BioGRID) [PMID 35833506]; DDX56 (BioGRID) [PMID 35833506].
RANBP9 interacts with DECR1 (BioGRID) [PMID 34383978]; DEFA3 (BioGRID) [PMID 35833506]; DICER1 (IntAct) [PMID 16477042]; DISC1 (IntAct/BioGRID/HPRD) [PMID 12812986, 31413325]; DMBT1 (BioGRID) [PMID 35833506]; DRD1 (BioGRID) [PMID 20395553]; DSC1 (BioGRID) [PMID 34383978]; DSC3 (BioGRID) [PMID 34383978]; DSG1 (BioGRID) [PMID 34383978]; DVL2 (BioGRID) [PMID 31340145, 36398662]; DYNC1H1 (BioGRID) [PMID 22939629]; DYRK1B (IntAct/BioGRID/HPRD) [PMID 14500717]; EBNA1BP2 (BioGRID) [PMID 35833506]; EEF1A1 (BioGRID) [PMID 22939629]; EFHC2 (IntAct/BioGRID) [PMID 27173435]; EFTUD2 (BioGRID) [PMID 28515276]; EGLN3 (BioGRID) [PMID 26972000]; EMG1 (BioGRID) [PMID 35833506]; ENO1 (BioGRID) [PMID 34383978]; ENTPD1 (IntAct/BioGRID/HPRD) [PMID 16478441]; EPB41L3 (IntAct/BioGRID) [PMID 24366813]; ERH (BioGRID) [PMID 34383978]; ESR1 (BioGRID) [PMID 16595702]; EWSR1 (BioGRID) [PMID 35833506]; EXOC2 (BioGRID) [PMID 21516116].
RANBP9 interacts with EXOSC10 (BioGRID) [PMID 35833506]; EXOSC6 (BioGRID) [PMID 35833506]; FABP5 (BioGRID) [PMID 34383978]; FBN1 (BioGRID) [PMID 35833506]; FGFR4 (IntAct/BioGRID) [PMID 35384245]; FMR1 (BIND/IntAct/BioGRID/HPRD) [PMID 15381419, 31413325]; FXR1 (BioGRID) [PMID 24778252]; G3BP2 (BioGRID) [PMID 35833506]; GATD3 (IntAct) [PMID 35914814]; GCG (BioGRID) [PMID 33961781]; GCH1 (IntAct/BioGRID) [PMID 30833792]; GDF15 (BioGRID) [PMID 33961781]; GDNF (BioGRID) [PMID 26186194]; GGH (BioGRID) [PMID 34383978]; GID4 (IntAct/BioGRID) [PMID 27173435, 31285494, 34383978, 34647674, 35271311, 35833506]; GID8 (IntAct/BioGRID) [PMID 12559565, 17467196, 22863883, 26344197, 27173435, 33961781 and 5 more]; GLIPR1L2 (BioGRID) [PMID 26186194]; GLRB (IntAct/BioGRID) [PMID 18555800]; GLRX (IntAct) [PMID 18555800]; GLS (IntAct) [PMID 18555800]; GLUL (BioGRID) [PMID 34383978]; GNL2 (BioGRID) [PMID 35833506]; GNL3 (BioGRID) [PMID 35833506]; GNLY (BioGRID) [PMID 33961781]; GOLIM4 (BioGRID) [PMID 35833506].
RANBP9 interacts with GRIK1 (IntAct) [PMID 35914814]; GRK5 (BioGRID) [PMID 22952844]; GSE1 (BioGRID) [PMID 34383978, 35833506]; GSTP1 (BioGRID) [PMID 34383978]; GTPBP4 (BioGRID) [PMID 35833506]; H1-0 (BioGRID) [PMID 35833506]; H1-10 (BioGRID) [PMID 35833506]; H1-5 (BioGRID) [PMID 35833506]; H2AC14 (BioGRID) [PMID 34383978]; HADHB (BioGRID) [PMID 35833506]; HBP1 (BioGRID) [PMID 29911972]; HDAC1 (BioGRID) [PMID 34383978, 35833506]; HDAC2 (BioGRID) [PMID 34383978, 35833506]; HDAC6 (BioGRID) [PMID 24795145, 28668087]; HEXIM1 (BioGRID) [PMID 29845934]; HIPK2 (BIND/BioGRID/HPRD) [PMID 12220523]; HLA-DPB1 (BioGRID) [PMID 26186194]; HMBS (BioGRID/HPRD) [PMID 12917623]; HMG20A (BioGRID) [PMID 34383978, 35833506]; HMG20B (BioGRID) [PMID 34383978, 35833506]; HMGA1 (BioGRID) [PMID 35833506]; HNF4G (BIND/BioGRID/HPRD) [PMID 15604093]; HNRNPA1 (BioGRID) [PMID 34383978]; HNRNPA2B1 (BioGRID) [PMID 34383978]; HNRNPH1 (BioGRID) [PMID 35271311].
RANBP9 interacts with HNRNPUL1 (BioGRID) [PMID 35833506]; HP1BP3 (BioGRID) [PMID 35833506]; HSPA1A (BioGRID) [PMID 34383978]; HSPA1B (BioGRID) [PMID 34383978]; HSPA5 (BioGRID) [PMID 34383978]; HSPA6 (BioGRID) [PMID 34383978]; HSPA7 (BioGRID) [PMID 34383978]; HSPA8 (BioGRID) [PMID 34383978]; HSPA9 (BioGRID) [PMID 34383978]; HSPD1 (BioGRID) [PMID 34383978]; IFNLR1 (BioGRID) [PMID 28547582]; IGLL5 (BioGRID) [PMID 34383978, 35833506]; IL17F (BioGRID) [PMID 33961781]; IL32 (BIND) [PMID 15604093]; ILK (IntAct/BioGRID) [PMID 26496610]; IMMT (BioGRID) [PMID 35833506]; INSL6 (BioGRID) [PMID 33961781]; ITGAL (IntAct/HPRD) [PMID 14722085]; ITGB1 (BioGRID) [PMID 14722085]; ITGB2 (BIND/IntAct/BioGRID/HPRD) [PMID 14722085]; JUN (IntAct) [PMID 25609649]; JUP (BioGRID) [PMID 34383978]; KCTD5 (BioGRID) [PMID 35833506]; KCTD6 (BioGRID) [PMID 33961781]; KDM1A (BioGRID) [PMID 34383978].
RANBP9 interacts with KRR1 (BioGRID) [PMID 35833506]; KTN1 (BioGRID) [PMID 35833506]; L1CAM (BIND/BioGRID/HPRD) [PMID 16000162]; LACRT (BioGRID) [PMID 35833506]; LARP7 (BioGRID) [PMID 29845934]; LCN1 (BioGRID) [PMID 35833506]; LCOR (IntAct) [PMID 35914814]; LDHA (BioGRID) [PMID 34383978]; LECT2 (BioGRID) [PMID 33961781]; LGALS1 (BioGRID) [PMID 35833506]; LGALS3 (BioGRID) [PMID 34383978]; LIMA1 (BioGRID) [PMID 35833506]; LLGL1 (BioGRID) [PMID 20829363]; LMNA (BioGRID) [PMID 24623722]; LMNB1 (BioGRID) [PMID 35833506]; LMNB2 (BioGRID) [PMID 35833506]; LMO7 (BioGRID) [PMID 35833506]; LRP1 (BioGRID) [PMID 19251705]; LTB4R2 (BioGRID) [PMID 23928309]; LTF (BioGRID) [PMID 35833506]; MACROH2A1 (BioGRID) [PMID 35833506]; MAEA (IntAct/BioGRID) [PMID 17467196, 26344197, 27173435, 29911972, 30795516, 31285494 and 4 more]; MAGOH (BioGRID) [PMID 35833506]; MAP4 (BioGRID) [PMID 34383978, 35833506]; MAPK6 (IntAct/BioGRID) [PMID 21900206].
RANBP9 interacts with MAPT (IntAct) [PMID 31413325, 32812023]; MARK2 (BioGRID) [PMID 34383978, 35833506]; MCF2L2 (BioGRID) [PMID 32203420]; MED4 (IntAct/BioGRID) [PMID 25281560]; MET (IntAct/BioGRID/HPRD) [PMID 12147692]; MISP (BioGRID) [PMID 35833506]; MKLN1 (IntAct/BioGRID) [PMID 12559565, 17467196, 18710924, 27173435, 31285494, 34383978 and 2 more]; MMP7 (BioGRID) [PMID 26186194]; MORC3 (IntAct) [PMID 35914814]; MPHOSPH8 (BioGRID/HPRD) [PMID 12559565]; MPO (BioGRID) [PMID 35833506]; MRPL11 (BioGRID) [PMID 35833506]; MRPL18 (BioGRID) [PMID 33961781]; MRPL4 (BioGRID) [PMID 26186194, 33961781]; MRPS23 (BioGRID) [PMID 35833506]; MRTO4 (BioGRID) [PMID 35833506]; MTDH (BioGRID) [PMID 35833506]; MUC5B (BioGRID) [PMID 35833506]; MYBBP1A (BioGRID) [PMID 35833506]; MYC (BioGRID) [PMID 29467282]; NAF1 (IntAct/BioGRID) [PMID 26496610]; NCCRP1 (BioGRID) [PMID 34383978]; NCL (BioGRID) [PMID 34383978]; NCOA6 (BIND/BioGRID) [PMID 15604093]; NCOR2 (BIND/BioGRID) [PMID 15604093].
RANBP9 interacts with NDUFB10 (BioGRID) [PMID 35833506]; NDUFS6 (BioGRID) [PMID 33961781]; NFATC1 (BioGRID) [PMID 27637333]; NFATC2 (BioGRID) [PMID 27637333]; NFX1 (BioGRID) [PMID 31059266]; NGFR (BIND) [PMID 12963025]; NIFK (BioGRID) [PMID 35833506]; NLRP12 (IntAct) [PMID 32226298]; NMB (BioGRID) [PMID 33961781]; NME1 (BioGRID) [PMID 34383978]; NOC2L (BioGRID) [PMID 35833506]; NOL7 (BioGRID) [PMID 35833506]; NOP16 (BioGRID) [PMID 35833506]; NOP2 (BioGRID) [PMID 35833506]; NOP56 (BioGRID) [PMID 35833506]; NOTCH1 (IntAct/BioGRID) [PMID 23022380]; NR3C1 (BioGRID) [PMID 12361945]; NSRP1 (BioGRID) [PMID 26475744]; NTRK1 (BioGRID) [PMID 25921289]; NTRK2 (BioGRID) [PMID 20403074]; NUFIP2 (BioGRID) [PMID 35833506]; NUMA1 (BioGRID) [PMID 35833506]; NUP50 (BioGRID) [PMID 35833506]; NUSAP1 (BioGRID) [PMID 35833506]; OPRM1 (IntAct/BioGRID) [PMID 19788913, 23840749].
RANBP9 interacts with PABPN1 (BioGRID) [PMID 35833506]; PAICS (BioGRID) [PMID 34383978]; PAK1IP1 (BioGRID) [PMID 35833506]; PARK7 (BioGRID) [PMID 34383978]; PAWR (BioGRID) [PMID 35833506]; PDLIM5 (BioGRID) [PMID 35833506]; PES1 (BioGRID) [PMID 35833506]; PEX14 (BioGRID) [PMID 35833506]; PFN1 (BioGRID) [PMID 34079125, 35833506]; PGAM5 (BioGRID) [PMID 35833506]; PHF14 (BioGRID) [PMID 35833506]; PHLDA2 (BioGRID) [PMID 28032865]; PIGR (BioGRID) [PMID 35833506]; PIGT (IntAct/BioGRID) [PMID 28514442, 33961781]; PKM (BioGRID) [PMID 34383978]; PKP1 (BioGRID) [PMID 34383978]; PLEKHA4 (BioGRID) [PMID 31091453]; PMS1 (BioGRID) [PMID 17148452]; PNN (BioGRID) [PMID 35833506]; POF1B (BioGRID) [PMID 34383978]; PPARD (BIND/BioGRID/HPRD) [PMID 15604093]; PPARG (BIND/HPRD) [PMID 15604093]; PPHLN1 (BioGRID) [PMID 35833506]; PPP1CA (IntAct/BioGRID) [PMID 21382349, 22321011]; PPP1CC (IntAct/BioGRID) [PMID 21382349, 23080069, 35833506].
RANBP9 interacts with PRDX1 (BioGRID) [PMID 34383978]; PRDX2 (BioGRID) [PMID 34383978]; PRG2 (IntAct/BioGRID) [PMID 26186194, 28514442, 33961781]; PRG3 (IntAct/BioGRID) [PMID 28514442, 33961781]; PRICKLE3 (BioGRID) [PMID 33961781]; PRKAB2 (IntAct/BioGRID) [PMID 32707033]; PRKACA (IntAct/BioGRID) [PMID 20936779]; PRKCD (BioGRID) [PMID 20395553]; PRKCG (BioGRID) [PMID 20395553]; PRKN (BioGRID) [PMID 35987950]; PRMT1 (BioGRID) [PMID 34728620]; PRPF3 (BioGRID) [PMID 35833506]; PRPF31 (IntAct/BioGRID) [PMID 27173435]; PRPF6 (BioGRID) [PMID 35833506]; PRPF8 (BioGRID) [PMID 35833506]; PSMA6 (BioGRID) [PMID 34383978]; PSMC3 (BioGRID) [PMID 22939629]; PSMD13 (BioGRID) [PMID 22863883]; PTPN21 (BioGRID) [PMID 28675297]; PWP1 (BioGRID) [PMID 35833506]; QSOX1 (BioGRID) [PMID 34383978]; RAB8A (IntAct/BioGRID) [PMID 27173435]; RAF1 (BioGRID) [PMID 16364241, 23118896, 30795516]; RAN (BioGRID/HPRD) [PMID 9817760, 11470507]; RANBP10 (IntAct/BioGRID) [PMID 24981860, 27173435, 34383978, 35271311, 35833506].
RANBP9 interacts with RBM14 (BioGRID) [PMID 35833506]; RBM22 (BioGRID) [PMID 35833506]; RBM28 (BioGRID) [PMID 35833506]; RBM34 (BioGRID) [PMID 35833506]; RBM8A (BioGRID) [PMID 35833506]; RBMS1 (BioGRID) [PMID 35833506]; RCL1 (BioGRID) [PMID 35833506]; RCOR1 (BioGRID) [PMID 34383978]; RCOR3 (BioGRID) [PMID 34383978]; RECQL4 (BioGRID) [PMID 29229926]; REL (BioGRID) [PMID 27609421]; REXO4 (BioGRID) [PMID 35833506]; RMND5A (IntAct/BioGRID) [PMID 17467196, 26186194, 27173435, 28514442, 29911972, 31285494 and 5 more]; RMND5B (IntAct/BioGRID) [PMID 27173435, 35833506]; RNPS1 (IntAct/BioGRID) [PMID 17353931]; RPF1 (BioGRID) [PMID 35833506]; RPF2 (BioGRID) [PMID 35833506]; RPL10A (BioGRID) [PMID 35833506]; RPL12 (BioGRID) [PMID 34383978]; RPL13 (BioGRID) [PMID 34383978]; RPL13A (BioGRID) [PMID 35833506]; RPL14 (BioGRID) [PMID 35833506]; RPL18A (BioGRID) [PMID 34383978, 35833506]; RPL21 (BioGRID) [PMID 35833506]; RPL22 (BioGRID) [PMID 34383978].
RANBP9 interacts with RPL23A (BioGRID) [PMID 34383978]; RPL26L1 (BioGRID) [PMID 35833506]; RPL28 (BioGRID) [PMID 34383978, 35833506]; RPL31 (BioGRID) [PMID 35833506]; RPL34 (BioGRID) [PMID 35833506]; RPL35A (BioGRID) [PMID 35833506]; RPL36 (BioGRID) [PMID 35833506]; RPL7A (BioGRID) [PMID 34383978]; RPL8 (BioGRID) [PMID 34383978]; RPS11 (BioGRID) [PMID 34383978]; RPS12 (BioGRID) [PMID 22863883]; RPS13 (BioGRID) [PMID 22863883]; RPS17 (BioGRID) [PMID 35833506]; RPS2 (BioGRID) [PMID 34383978]; RPS25 (BioGRID) [PMID 34383978]; RPS27 (BioGRID) [PMID 22863883]; RPS27L (BioGRID) [PMID 22863883]; RPS3 (BioGRID) [PMID 34383978]; RPS4X (BioGRID) [PMID 34383978]; RUVBL2 (BioGRID) [PMID 34383978, 35833506]; S100A6 (BioGRID) [PMID 35833506]; S100A7 (IntAct/BioGRID/HPRD) [PMID 12421467]; S100A9 (IntAct) [PMID 28152021]; SAP18 (BioGRID) [PMID 35833506]; SBSN (BioGRID) [PMID 34383978].
RANBP9 interacts with SCGB2A1 (BioGRID) [PMID 35833506]; SDCBP (BioGRID) [PMID 34383978, 35833506]; SERPINA12 (BioGRID) [PMID 34383978]; SERPINA3 (BioGRID) [PMID 35833506]; SERPINB7 (BioGRID) [PMID 34383978]; SFRP2 (BioGRID) [PMID 26186194]; SKI (BioGRID) [PMID 25670202]; SLCO1A2 (BioGRID) [PMID 28514442, 33961781]; SLX4 (IntAct) [PMID 19596235]; SMAD2 (IntAct/BioGRID/HPRD) [PMID 15231748]; SMAD3 (IntAct/BioGRID/HPRD) [PMID 15231748]; SMAD9 (IntAct/BioGRID/HPRD) [PMID 15231748]; SNRPF (BioGRID) [PMID 34383978, 35271311]; SNX27 (BioGRID) [PMID 34315543]; SOD1 (IntAct) [PMID 35914814]; SOS1 (HPRD) [PMID 12147692]; SOX2 (IntAct/BioGRID) [PMID 23667531]; SPAG8 (BioGRID) [PMID 15014887]; SPON1 (BioGRID) [PMID 33961781]; SPOP (BioGRID) [PMID 28805822]; SPP1 (BioGRID) [PMID 22779921]; SRC (BioGRID) [PMID 28032865]; SRSF1 (BioGRID) [PMID 35833506]; SSBP1 (BioGRID) [PMID 34383978]; TALDO1 (BioGRID) [PMID 35833506].
RANBP9 interacts with TCEAL9 (BioGRID) [PMID 33961781]; TENT4A (BioGRID) [PMID 35833506]; TFAP2A (IntAct) [PMID 24835590]; TFG (BioGRID) [PMID 35833506]; TFRC (IntAct/BioGRID/HPRD) [PMID 14722085]; TGFB1 (BioGRID) [PMID 27684187]; TGFBR1 (BioGRID) [PMID 24103590]; TGM3 (BioGRID) [PMID 34383978]; THRA (BioGRID) [PMID 16595702]; THRB (BioGRID) [PMID 16595702]; TNIK (IntAct/BioGRID) [PMID 32707033]; TNKS (BioGRID) [PMID 34383978]; TNKS2 (BioGRID) [PMID 35833506]; TOR1A (HPRD) [PMID 15767459]; TP53 (IntAct/BioGRID) [PMID 18307271, 22653443, 32807901]; TP73 (BioGRID) [PMID 15558019]; TRAF6 (BioGRID) [PMID 21805090, 24103590]; TRIM21 (BioGRID) [PMID 34383978, 35833506]; TRIM67 (BioGRID) [PMID 36215168]; TRMT6 (BioGRID) [PMID 35833506]; TSR1 (BioGRID) [PMID 22863883]; TUBA1B (BioGRID) [PMID 25659156]; TUBA1C (BioGRID) [PMID 34383978]; UBC (BioGRID) [PMID 16196087]; UBE2C (IntAct) [PMID 19549727].
RANBP9 interacts with UBE2I (IntAct/BioGRID) [PMID 18455188, 20936779]; UBE2Z (IntAct) [PMID 19549727]; UCHL1 (IntAct/BioGRID/HPRD) [PMID 12082530]; UNK (BioGRID) [PMID 25737280]; USP11 (BioGRID/HPRD) [PMID 12084015]; USP42 (IntAct/BioGRID) [PMID 19615732]; USP7 (BioGRID) [PMID 34383978]; WDCP (BioGRID) [PMID 34383978]; WDR26 (IntAct/BioGRID) [PMID 22863883, 27173435, 29911972, 31285494, 34383978, 34647674 and 3 more]; WNK1 (BioGRID) [PMID 20936779]; WNT10A (BioGRID) [PMID 33961781]; YPEL5 (IntAct/BioGRID) [PMID 20580816, 24981860, 26496610, 27173435, 34383978, 35271311 and 1 more]; YWHAB (BioGRID) [PMID 34383978]; ZBED1 (BioGRID) [PMID 27068747]; ZCCHC2 (BioGRID) [PMID 35833506]; ZMYND19 (IntAct/BioGRID) [PMID 27173435, 35833506]; ZNRD2 (BioGRID) [PMID 34383978, 35833506].
RANBP9 is in a complex with ARMC8 (IntAct/CORUM) [PMID 14681455, 17467196, 33905682, 35682545]; GID4 (IntAct) [PMID 14681455, 33905682, 35682545]; GID8 (IntAct/CORUM) [PMID 12559565, 14681455, 33905682, 35682545]; MAEA (IntAct/CORUM) [PMID 14681455, 17467196, 33905682, 35682545]; MKLN1 (IntAct/CORUM) [PMID 12559565, 14681455, 17467196, 33905682, 35682545]; MPHOSPH8 (CORUM) [PMID 12559565]; PLXNA1 (CORUM) [PMID 16672672]; PLXNA2 (CORUM) [PMID 16672672]; PLXNA3 (CORUM) [PMID 16672672]; PLXNA4 (CORUM) [PMID 16672672]; RMND5A (IntAct/CORUM) [PMID 14681455, 17467196, 33905682, 35682545]; RMND5B (IntAct) [PMID 14681455, 33905682, 35682545]; TMEM50A (CORUM) [PMID 15014887]; WDR26 (IntAct) [PMID 14681455, 33905682, 35682545]; YPEL5 (IntAct) [PMID 14681455, 33905682, 35682545].